Fibroblast, Liver
Homo sapiens, CellMarker 2.0

Cell Ontology: CL:0000057
Papers: In search of definitions: Cancer‐associated fibroblasts and their markers. International journal of cancer 2019 (PMID 30734283) | Direct Comparative Analyses of 10X Genomics Chromium and Smart-seq2. Genomics, proteomics & bioinformatics 2021 (PMID 33662621)
Tissue: Liver
Condition: normal

Marker genes (4):
- COXFA4L2 (cytochrome c oxidase hypoxia associated subunit FA4L2): experiment (PMID 33662621)
- FSP‐1: review (PMID 30734283)
- RGS5 (regulator of G protein signaling 5): experiment (PMID 33662621)
- S100A4 (S100 calcium binding protein A4): review (PMID 30734283)
